non-Langerhans-cell histiocytosis
Xenopus tropicalis, Alliance of Genome Resources disease annotations

A histiocytosis that is characterized by the accumulation of histiocytes that do not meet the phenotypic criteria for the diagnosis of Langerhans cells.

Identifier: DOID:4330
Synonyms: Xanthoma Disseminatum
Parent terms: is a histiocytosis
Child terms with annotated genes: hemophagocytic lymphohistiocytosis (19); Niemann-Pick disease (4); sea-blue histiocytosis (1); Sinus Histiocytosis (1)
Evidence codes: IEA electronic annotation

Associated genes (7):
- LOC100493300 (perforin-1): implicated via orthology, IEA based on PRF1 (Hsa)
- prf1.2 (perforin 1 gene 2): implicated via orthology, IEA based on PRF1 (Hsa)
- prf1 (perforin 1): implicated via orthology, IEA based on PRF1 (Hsa)
- rab27a (RAB27A, member RAS oncogene family): implicated via orthology, IEA based on RAB27A (Hsa)
- LOC100489487 (perforin-1): implicated via orthology, IEA based on PRF1 (Hsa)
- LOC100493140 (perforin-1): implicated via orthology, IEA based on PRF1 (Hsa)
- LOC101732506 (perforin-1): implicated via orthology, IEA based on PRF1 (Hsa)

Further genes annotated to more specific terms (18):
apoe dmbt1l elp1 il18 LOC100496716 mlph myo5a myo5b myo5c npc1 npc1l1 npc2 rc3h1 slc29a3 smpd1 stx11 stxbp2 unc13d
